competitive fitness: decreased (part 13 of 27)
Saccharomyces cerevisiae S288C, Saccharomyces Genome Database phenotype annotations

The ability of a mutant strain to grow or survive under conditions of direct competition with wild type or other mutants.

Child terms with annotated genes: competitive fitness: decreased (ethanol) (1102); competitive fitness: decreased (nystatin) (126); competitive fitness: decreased (sodium chloride) (94); competitive fitness: decreased (galactose) (20); competitive fitness: decreased (glucitol) (15)

Genes whose perturbation gives this phenotype, continued:
- NAT2: null, homozygous diploid, competitive growth, YPD, Relative fitness score: 0.932 PMID:15716499; reduction of function, competitive growth, minimal medium, Relative fitness score: 0.997 PMID:18622397; null, homozygous diploid, competitive growth, YPD PMID:23103169; 4 more
- NAT3: null, heterozygous diploid, competitive growth, YPD, Relative fitness score: 0.932 PMID:15716499; null, homozygous diploid, competitive growth, YPD, Relative fitness score: 0.828 PMID:15716499; null, homozygous diploid, competitive growth, YPD PMID:23103169; 4 more
- NAT4: null, competitive growth, minimal medium, Relative fitness score: 0.99 PMID:18622397
- NAT5: null, competitive growth, minimal medium, Relative fitness score: 0.916 PMID:18622397
- NBP2: null, systematic mutation set, alkaline conditions (pH 8) PMID:12140549; null, systematic mutation set, synthetic medium (synthetic complete - thr medium) PMID:12140549; null, homozygous diploid, competitive growth, YPD (16 h) PMID:16738548; 6 more
- NCA2 (Nca2p): null, competitive growth, minimal medium, Relative fitness score: 0.961 PMID:18622397
- NCA3: null, competitive growth, minimal medium, Relative fitness score: 0.981 PMID:18622397
- NCE101: null, homozygous diploid, competitive growth, synthetic oak exudate medium (OAK) PMID:23103169
- NCE102: null, competitive growth, minimal medium, Relative fitness score: 0.996 PMID:18622397; null, homozygous diploid, competitive growth, glycerol medium (YPG) PMID:23103169
- NCL1: null, competitive growth, minimal medium, Relative fitness score: 0.997 PMID:18622397; null, homozygous diploid, competitive growth, rich medium (YPD) w/6% ethanol (ETH) PMID:23103169; null, homozygous diploid, competitive growth, synthetic oak exudate medium (OAK) PMID:23103169
- NCS2: null, homozygous diploid, competitive growth, YPD, Relative fitness score: 0.881 PMID:15716499; null, homozygous diploid, competitive growth, YPD (16 h) PMID:16738548; null, competitive growth, minimal medium, Relative fitness score: 0.808 PMID:18622397; 5 more
- NCS6: null, homozygous diploid, competitive growth, YPD, Relative fitness score: 0.891 PMID:15716499; null, homozygous diploid, competitive growth, YPD (16 h) PMID:16738548; null, competitive growth, minimal medium, Relative fitness score: 0.896 PMID:18622397; 5 more
- NDC1: null, heterozygous diploid, competitive growth, YPD, Relative fitness score: 0.947 PMID:15716499; overexpression, competitive growth, decreased abundance within the barFLEX overexpression collection arrayed after 20 generations of poo PMID:23050238
- NDD1 (Ndd1p): overexpression, competitive growth, decreased abundance within the barFLEX overexpression collection arrayed after 20 generations of poo PMID:23050238
- NDE1: null, competitive growth, minimal medium, Relative fitness score: 0.996 PMID:18622397
- NDI1: null, competitive growth, minimal medium, Relative fitness score: 0.993 PMID:18622397; null, homozygous diploid, competitive growth, glycerol medium (YPG) PMID:23103169
- NDJ1: overexpression, competitive growth, decreased abundance within the barFLEX overexpression collection arrayed after 20 generations of poo PMID:23050238
- NDL1: null, homozygous diploid, competitive growth, rich medium (YPD) w/6% ethanol (ETH) PMID:23103169
- NDT80: null, competitive growth, minimal medium, Relative fitness score: 0.986 PMID:18622397
- NEM1: null, homozygous diploid, competitive growth, YPD, Relative fitness score: 0.935 PMID:15716499; null, homozygous diploid, competitive growth, YPD (16 h) PMID:16738548; null, competitive growth, minimal medium, Relative fitness score: 0.962 PMID:18622397; 5 more
- NET1: reduction of function, competitive growth, minimal medium, Relative fitness score: 0.998 PMID:18622397
- NEW1: null, homozygous diploid, competitive growth, YPD, Relative fitness score: 0.913 PMID:15716499; null, competitive growth, minimal medium, Relative fitness score: 0.767 PMID:18622397; null, homozygous diploid, competitive growth, YPD PMID:23103169; 4 more
- NFG1: null, competitive growth, minimal medium, Relative fitness score: 0.965 PMID:18622397
- NFI1: null, competitive growth, minimal medium, Relative fitness score: 0.994 PMID:18622397; overexpression, competitive growth, decreased abundance within the barFLEX overexpression collection arrayed after 20 generations of poo PMID:23050238
- NFU1: null, competitive growth, minimal medium, Relative fitness score: 0.993 PMID:18622397; null, homozygous diploid, competitive growth, glycerol medium (YPG) PMID:23103169; null, homozygous diploid, competitive growth, rich medium (YPD) w/6% ethanol (ETH) PMID:23103169
- NGG1: null, homozygous diploid, competitive growth, YPD, Relative fitness score: 0.867 PMID:15716499; null, homozygous diploid, competitive growth, YPD (16 h) PMID:16738548; null, homozygous diploid, competitive growth, YPD PMID:23103169; 4 more
- NGK1: null, competitive growth, minimal medium, Relative fitness score: 0.989 PMID:18622397
- NGL1 (RNA exonuclease): null, homozygous diploid, competitive growth, glycerol medium (YPG) PMID:23103169; null, homozygous diploid, competitive growth, synthetic complete medium (SC) PMID:23103169
- NGL2: null, competitive growth, minimal medium, Relative fitness score: 0.993 PMID:18622397; null, homozygous diploid, competitive growth, glycerol medium (YPG) PMID:23103169; null, homozygous diploid, competitive growth, rich medium (YPD) w/6% ethanol (ETH) PMID:23103169
- NGL3: null, competitive growth, minimal medium, Relative fitness score: 0.996 PMID:18622397
- NGR1: overexpression, competitive growth, decreased abundance within the barFLEX overexpression collection arrayed after 20 generations of poo PMID:23050238; null, homozygous diploid, competitive growth, rich medium (YPD) w/6% ethanol (ETH) PMID:23103169
- NHA1: null, competitive growth, minimal medium, Relative fitness score: 0.998 PMID:18622397
- NHP10: null, competitive growth, minimal medium, Relative fitness score: 0.943 PMID:18622397; null, homozygous diploid, competitive growth, glycerol medium (YPG) PMID:23103169; null, homozygous diploid, competitive growth, rich medium (YPD) w/6% ethanol (ETH) PMID:23103169; 2 more
- NHP2: reduction of function, competitive growth, minimal medium, Relative fitness score: 0.868 PMID:18622397
- NHP6B: null, systematic mutation set, synthetic complete medium (SC) PMID:12140549
- NHX1 (bifunctional K:H/Na:H antiporter NHX1): null, homozygous diploid, competitive growth, YPD PMID:23103169; null, homozygous diploid, competitive growth, glycerol medium (YPG) PMID:23103169; null, homozygous diploid, competitive growth, synthetic complete medium (SC) PMID:23103169; 1 more
- NIC96 (linker nucleoporin NIC96): null, heterozygous diploid, competitive growth, YPD, Relative fitness score: 0.959 PMID:15716499; reduction of function, competitive growth, minimal medium, Relative fitness score: 0.996 PMID:18622397
- NIF3: null, competitive growth, minimal medium, Relative fitness score: 0.937 PMID:18622397
- NIP1: null, heterozygous diploid, competitive growth, YPD, Relative fitness score: 0.866 PMID:15716499
- NIP100: null, homozygous diploid, competitive growth, YPD, Relative fitness score: 0.965 PMID:15716499; null, homozygous diploid, competitive growth, YPD (16 h) PMID:16738548; null, competitive growth, minimal medium, Relative fitness score: 0.911 PMID:18622397; 5 more
- NIS1: null, competitive growth, minimal medium, Relative fitness score: 0.991 PMID:18622397
- NIT2 (deaminated glutathione amidase): null, systematic mutation set, synthetic medium (minimal +his/leu/ura medium) PMID:12140549
- NKP2: null, homozygous diploid, competitive growth, YPD, Relative fitness score: 0.92 PMID:15716499; null, competitive growth, minimal medium, Relative fitness score: 0.889 PMID:18622397; null, homozygous diploid, competitive growth, YPD PMID:23103169; 4 more
- NMA111: null, homozygous diploid, competitive growth, YPD PMID:23103169
- NMA2: null, systematic mutation set, synthetic complete medium (SC) PMID:12140549; null, competitive growth, minimal medium, Relative fitness score: 0.997 PMID:18622397
- NMD2: null, competitive growth, minimal medium, Relative fitness score: 0.948 PMID:18622397; null, homozygous diploid, competitive growth, glycerol medium (YPG) PMID:23103169; null, homozygous diploid, competitive growth, synthetic complete medium (SC) PMID:23103169; 1 more
- NMD3: null, heterozygous diploid, competitive growth, YPD, Relative fitness score: 0.938 PMID:15716499
- NMD5: overexpression, competitive growth, decreased abundance within the barFLEX overexpression collection arrayed after 20 generations of poo PMID:23050238
- NMT1: reduction of function, competitive growth, minimal medium, Relative fitness score: 0.981 PMID:18622397
- NNF2: null, competitive growth, minimal medium, Relative fitness score: 0.974 PMID:18622397; null, homozygous diploid, competitive growth, synthetic complete medium (SC) PMID:23103169
- NNK1 (protein kinase NNK1): null, competitive growth, minimal medium, Relative fitness score: 0.986 PMID:18622397
- NNR1: null, competitive growth, minimal medium, Relative fitness score: 0.997 PMID:18622397
- NNR2: null, competitive growth, minimal medium, Relative fitness score: 0.984 PMID:18622397
- NOB1: reduction of function, competitive growth, minimal medium, Relative fitness score: 0.999 PMID:18622397
- NOC2: null, heterozygous diploid, competitive growth, YPD, Relative fitness score: 0.96 PMID:15716499; reduction of function, competitive growth, minimal medium, Relative fitness score: 0.999 PMID:18622397
- NOC3: reduction of function, competitive growth, minimal medium, Relative fitness score: 0.998 PMID:18622397
- NOC4: reduction of function, competitive growth, minimal medium, Relative fitness score: 0.850 PMID:18622397
- NOG1: null, heterozygous diploid, competitive growth, YPD, Relative fitness score: 0.953 PMID:15716499; reduction of function, competitive growth, minimal medium, Relative fitness score: 0.987 PMID:18622397
- NOG2: null, heterozygous diploid, competitive growth, YPD, Relative fitness score: 0.975 PMID:15716499
- NOP1: reduction of function, competitive growth, minimal medium, Relative fitness score: 0.751 PMID:18622397
- NOP12: null, systematic mutation set, alkaline conditions (pH 8) PMID:12140549; null, homozygous diploid, competitive growth, YPD, Relative fitness score: 0.869 PMID:15716499; null, homozygous diploid, competitive growth, YPD (16 h) PMID:16738548; 5 more
- NOP13: null, competitive growth, minimal medium, Relative fitness score: 0.989 PMID:18622397; null, homozygous diploid, competitive growth, rich medium (YPD) w/6% ethanol (ETH) PMID:23103169; null, homozygous diploid, competitive growth, synthetic oak exudate medium (OAK) PMID:23103169
- NOP14: reduction of function, competitive growth, minimal medium, Relative fitness score: 0.997 PMID:18622397
- NOP15: null, heterozygous diploid, competitive growth, YPD, Relative fitness score: 0.944 PMID:15716499; reduction of function, competitive growth, minimal medium, Relative fitness score: 0.903 PMID:18622397
- NOP16: null, homozygous diploid, competitive growth, YPD, Relative fitness score: 0.968 PMID:15716499; null, homozygous diploid, competitive growth, YPD (16 h) PMID:16738548; null, competitive growth, minimal medium, Relative fitness score: 0.929 PMID:18622397; 4 more
- NOP19: overexpression, competitive growth, decreased abundance within the barFLEX overexpression collection arrayed after 20 generations of poo PMID:23050238
- NOP2: null, heterozygous diploid, competitive growth, YPD, Relative fitness score: 0.933 PMID:15716499; reduction of function, competitive growth, minimal medium, Relative fitness score: 0.928 PMID:18622397
- NOP4: reduction of function, competitive growth, minimal medium, Relative fitness score: 0.992 PMID:18622397
- NOP53: null, heterozygous diploid, competitive growth, YPD, Relative fitness score: 0.971 PMID:15716499; reduction of function, competitive growth, minimal medium, Relative fitness score: 0.974 PMID:18622397
- NOP56: null, heterozygous diploid, competitive growth, YPD, Relative fitness score: 0.961 PMID:15716499; reduction of function, competitive growth, minimal medium, Relative fitness score: 0.810 PMID:18622397
- NOP58: reduction of function, competitive growth, minimal medium, Relative fitness score: 0.979 PMID:18622397
- NOP6 (Nop6p): null, competitive growth, minimal medium, Relative fitness score: 0.947 PMID:18622397; null, homozygous diploid, competitive growth, YPD PMID:23103169; null, homozygous diploid, competitive growth, rich medium (YPD) w/6% ethanol (ETH) PMID:23103169; 1 more
- NOT3: null, homozygous diploid, competitive growth, YPD, Relative fitness score: 0.953 PMID:15716499; null, competitive growth, minimal medium, Relative fitness score: 0.937 PMID:18622397; null, homozygous diploid, competitive growth, glycerol medium (YPG) PMID:23103169; 4 more
- NOT5: null, homozygous diploid, competitive growth, YPD, Relative fitness score: 0.919 PMID:15716499; null, homozygous diploid, competitive growth, YPD PMID:23103169; null, homozygous diploid, competitive growth, glycerol medium (YPG) PMID:23103169; 3 more
- NPA3: reduction of function, competitive growth, minimal medium, Relative fitness score: 0.994 PMID:18622397
- NPC2: null, homozygous diploid, competitive growth, synthetic oak exudate medium (OAK) PMID:23103169
- NPL3: null, homozygous diploid, competitive growth, YPD, Relative fitness score: 0.872 PMID:15716499; null, homozygous diploid, competitive growth, YPD PMID:23103169; null, homozygous diploid, competitive growth, glycerol medium (YPG) PMID:23103169; 3 more
- NPL4: null, competitive growth, minimal medium, Relative fitness score: 0.999 PMID:18622397; null, homozygous diploid, competitive growth, glycerol medium (YPG) PMID:23103169; null, homozygous diploid, competitive growth, rich medium (YPD) w/6% ethanol (ETH) PMID:23103169; 1 more
- NPL6: null, heterozygous diploid, competitive growth, YPD, Relative fitness score: 0.939 PMID:15716499; null, homozygous diploid, competitive growth, YPD, Relative fitness score: 0.848 PMID:15716499
- NPP1: null, competitive growth, minimal medium, Relative fitness score: 0.993 PMID:18622397
- NPR1 (serine/threonine protein kinase NPR1): null, competitive growth, minimal medium, Relative fitness score: 0.968 PMID:18622397; overexpression, competitive growth, decreased abundance within the barFLEX overexpression collection arrayed after 20 generations of poo PMID:23050238; null, homozygous diploid, competitive growth, rich medium (YPD) w/6% ethanol (ETH) PMID:23103169
- NPR2: null, competitive growth, minimal medium, Relative fitness score: 0.935 PMID:18622397; null, homozygous diploid, competitive growth, glycerol medium (YPG) PMID:23103169; null, homozygous diploid, competitive growth, synthetic complete medium (SC) PMID:23103169; 2 more
- NPR3: null, competitive growth, minimal medium, Relative fitness score: 0.924 PMID:18622397; null, homozygous diploid, competitive growth, glycerol medium (YPG) PMID:23103169; null, homozygous diploid, competitive growth, synthetic complete medium (SC) PMID:23103169; 1 more
- NPT1 (nicotinate phosphoribosyltransferase): null, homozygous diploid, competitive growth, YPD, Relative fitness score: 0.885 PMID:15716499; null, homozygous diploid, competitive growth, YPD (16 h) PMID:16738548; null, competitive growth, minimal medium, Relative fitness score: 0.947 PMID:18622397; 5 more
- NPY1 (NAD(+) diphosphatase): null, competitive growth, minimal medium, Relative fitness score: 0.997 PMID:18622397; null, homozygous diploid, competitive growth, synthetic oak exudate medium (OAK) PMID:23103169
- NRD1: reduction of function, competitive growth, minimal medium, Relative fitness score: 0.998 PMID:18622397
- NRG1 (transcriptional regulator NRG1): null, homozygous diploid, competitive growth, synthetic complete medium (SC) PMID:23103169; null, homozygous diploid, competitive growth, synthetic oak exudate medium (OAK) PMID:23103169
- NRK1: null, competitive growth, minimal medium, Relative fitness score: 0.955 PMID:18622397
- NRM1: null, competitive growth, minimal medium, Relative fitness score: 0.974 PMID:18622397
- NRP1: null, competitive growth, minimal medium, Relative fitness score: 0.918 PMID:18622397
- NRT1: overexpression, competitive growth, decreased abundance within the barFLEX overexpression collection arrayed after 20 generations of poo PMID:23050238
- NSA2: reduction of function, competitive growth, minimal medium, Relative fitness score: 0.890 PMID:18622397
- NSG1: null, competitive growth, minimal medium, Relative fitness score: 0.999 PMID:18622397; null, homozygous diploid, competitive growth, synthetic oak exudate medium (OAK) PMID:23103169
- NSI1: null, competitive growth, minimal medium, Relative fitness score: 0.998 PMID:18622397
- NSL1: reduction of function, competitive growth, minimal medium, Relative fitness score: 0.999 PMID:18622397
- NSR1: null, homozygous diploid, competitive growth, YPD, Relative fitness score: 0.893 PMID:15716499; null, homozygous diploid, competitive growth, YPD PMID:23103169; null, homozygous diploid, competitive growth, rich medium (YPD) w/6% ethanol (ETH) PMID:23103169; 2 more
- NST1: null, homozygous diploid, competitive growth, YPD, Relative fitness score: 0.925 PMID:15716499; null, homozygous diploid, competitive growth, YPD (16 h) PMID:16738548; null, competitive growth, minimal medium, Relative fitness score: 0.892 PMID:18622397; 4 more
- NTA1: null, competitive growth, minimal medium, Relative fitness score: 0.974 PMID:18622397
- NTC20: null, competitive growth, minimal medium, Relative fitness score: 0.996 PMID:18622397; null, homozygous diploid, competitive growth, synthetic oak exudate medium (OAK) PMID:23103169
- NTE1: null, homozygous diploid, competitive growth, synthetic oak exudate medium (OAK) PMID:23103169; null, homozygous diploid, competitive growth, conditions that mimic Phase II of a batch fermentation (equi PMID:24040173
- NTG1: null, homozygous diploid, competitive growth, YPD PMID:23103169; null, homozygous diploid, competitive growth, rich medium (YPD) w/6% ethanol (ETH) PMID:23103169; null, homozygous diploid, competitive growth, synthetic oak exudate medium (OAK) PMID:23103169
- NTH1: null, homozygous diploid, competitive growth, glycerol medium (YPG) PMID:23103169; null, homozygous diploid, competitive growth, synthetic complete medium (SC) PMID:23103169; null, homozygous diploid, competitive growth, synthetic oak exudate medium (OAK) PMID:23103169
- NTH2: null, competitive growth, minimal medium, Relative fitness score: 0.98 PMID:18622397
- NTO1: null, homozygous diploid, competitive growth, rich medium (YPD) w/6% ethanol (ETH) PMID:23103169
- NUC1: null, competitive growth, minimal medium, Relative fitness score: 0.945 PMID:18622397; null, homozygous diploid, competitive growth, glycerol medium (YPG) PMID:23103169; null, homozygous diploid, competitive growth, rich medium (YPD) w/6% ethanol (ETH) PMID:23103169
- NUF2: reduction of function, competitive growth, minimal medium, Relative fitness score: 0.996 PMID:18622397
- NUG1: reduction of function, competitive growth, minimal medium, Relative fitness score: 0.956 PMID:18622397
- NUM1: null, homozygous diploid, competitive growth, YPD, Relative fitness score: 0.927 PMID:15716499; null, competitive growth, minimal medium, Relative fitness score: 0.932 PMID:18622397; null, homozygous diploid, competitive growth, YPD PMID:23103169; 4 more
- NUP100: null, competitive growth, minimal medium, Relative fitness score: 0.958 PMID:18622397; overexpression, competitive growth, decreased abundance within the barFLEX overexpression collection arrayed after 20 generations of poo PMID:23050238; null, homozygous diploid, competitive growth, glycerol medium (YPG) PMID:23103169
- NUP116: reduction of function, competitive growth, minimal medium, Relative fitness score: 0.980 PMID:18622397
- NUP120: null, heterozygous diploid, competitive growth, YPD, Relative fitness score: 0.862 PMID:15716499; null, homozygous diploid, competitive growth, YPD, Relative fitness score: 0.819 PMID:15716499; null, competitive growth, minimal medium, Relative fitness score: 0.794 PMID:18622397; 5 more
- NUP133 (Nup133p): null, homozygous diploid, competitive growth, YPD, Relative fitness score: 0.875 PMID:15716499; null, competitive growth, minimal medium, Relative fitness score: 0.772 PMID:18622397; null, homozygous diploid, competitive growth, YPD PMID:23103169; 4 more
- NUP145: null, heterozygous diploid, competitive growth, YPD, Relative fitness score: 0.976 PMID:15716499; reduction of function, competitive growth, minimal medium, Relative fitness score: 0.850 PMID:18622397; overexpression, competitive growth, decreased abundance within the barFLEX overexpression collection arrayed after 20 generations of poo PMID:23050238
- NUP157 (Nup157p): overexpression, competitive growth, decreased abundance within the barFLEX overexpression collection arrayed after 20 generations of poo PMID:23050238
- NUP159: reduction of function, competitive growth, minimal medium, Relative fitness score: 0.988 PMID:18622397
- NUP170: null, homozygous diploid, competitive growth, YPD, Relative fitness score: 0.899 PMID:15716499; null, homozygous diploid, competitive growth, YPD (16 h) PMID:16738548; null, competitive growth, minimal medium, Relative fitness score: 0.953 PMID:18622397; 4 more
- NUP188: null, competitive growth, minimal medium, Relative fitness score: 0.996 PMID:18622397; null, homozygous diploid, competitive growth, glycerol medium (YPG) PMID:23103169; null, homozygous diploid, competitive growth, rich medium (YPD) w/6% ethanol (ETH) PMID:23103169; 1 more
- NUP2: null, homozygous diploid, competitive growth, YPD PMID:23103169; null, homozygous diploid, competitive growth, rich medium (YPD) w/6% ethanol (ETH) PMID:23103169; null, homozygous diploid, competitive growth, synthetic oak exudate medium (OAK) PMID:23103169
- NUP42: null, competitive growth, minimal medium, Relative fitness score: 0.993 PMID:18622397
- NUP53: null, competitive growth, minimal medium, Relative fitness score: 0.986 PMID:18622397
- NUP60: null, heterozygous diploid, competitive growth, YPD, Relative fitness score: 0.896 PMID:15716499; null, homozygous diploid, competitive growth, YPD, Relative fitness score: 0.819 PMID:15716499; null, homozygous diploid, competitive growth, YPD (16 h) PMID:16738548; 5 more
- NUP82: reduction of function, competitive growth, minimal medium, Relative fitness score: 0.997 PMID:18622397
- NUP84: null, homozygous diploid, competitive growth, YPD, Relative fitness score: 0.892 PMID:15716499; null, homozygous diploid, competitive growth, YPD PMID:23103169; null, homozygous diploid, competitive growth, glycerol medium (YPG) PMID:23103169; 3 more
- NUR1: null, competitive growth, minimal medium, Relative fitness score: 0.999 PMID:18622397; overexpression, competitive growth, decreased abundance within the barFLEX overexpression collection arrayed after 20 generations of poo PMID:23050238; null, homozygous diploid, competitive growth, synthetic oak exudate medium (OAK) PMID:23103169
- NUS1 (ditrans,polycis-polyprenyl diphosphate synthase): null, heterozygous diploid, competitive growth, YPD, Relative fitness score: 0.898 PMID:15716499
- NUT1: null, competitive growth, minimal medium, Relative fitness score: 0.923 PMID:18622397; null, homozygous diploid, competitive growth, YPD PMID:23103169; null, homozygous diploid, competitive growth, rich medium (YPD) w/6% ethanol (ETH) PMID:23103169; 1 more
- NVJ3: null, competitive growth, minimal medium, Relative fitness score: 0.969 PMID:18622397; null, homozygous diploid, competitive growth, synthetic oak exudate medium (OAK) PMID:23103169
- OAF1: null, homozygous diploid, competitive growth, synthetic oak exudate medium (OAK) PMID:23103169
- OAF3: null, competitive growth, minimal medium, Relative fitness score: 0.965 PMID:18622397; null, homozygous diploid, competitive growth, synthetic oak exudate medium (OAK) PMID:23103169
- OAR1: null, homozygous diploid, competitive growth, YPD, Relative fitness score: 0.837 PMID:15716499; null, competitive growth, minimal medium, Relative fitness score: 0.853 PMID:18622397; null, homozygous diploid, competitive growth, YPD PMID:23103169; 4 more
- OAZ1: null, competitive growth, minimal medium, Relative fitness score: 0.992 PMID:18622397
- OCA1: null, systematic mutation set, synthetic complete medium (SC) PMID:12140549; null, systematic mutation set, synthetic medium (synthetic complete - lys medium) PMID:12140549; null, systematic mutation set, synthetic medium (synthetic complete - trp medium) PMID:12140549; 3 more
- OCA2 (Oca2p): null, competitive growth, minimal medium, Relative fitness score: 0.972 PMID:18622397; null, homozygous diploid, competitive growth, rich medium (YPD) w/6% ethanol (ETH) PMID:23103169; null, homozygous diploid, competitive growth, synthetic complete medium (SC) PMID:23103169
- OCA4: null, competitive growth, minimal medium, Relative fitness score: 0.982 PMID:18622397; null, homozygous diploid, competitive growth, rich medium (YPD) w/6% ethanol (ETH) PMID:23103169; null, homozygous diploid, competitive growth, synthetic complete medium (SC) PMID:23103169
- OCA5: null, systematic mutation set, synthetic medium (synthetic complete - trp medium) PMID:12140549; null, competitive growth, minimal medium, Relative fitness score: 0.94 PMID:18622397; null, homozygous diploid, competitive growth, rich medium (YPD) w/6% ethanol (ETH) PMID:23103169; 1 more
- OCA6: null, systematic mutation set, synthetic medium (synthetic complete - trp medium) PMID:12140549; null, competitive growth, minimal medium, Relative fitness score: 0.987 PMID:18622397; null, homozygous diploid, competitive growth, rich medium (YPD) w/6% ethanol (ETH) PMID:23103169; 1 more
- OCH1: null, homozygous diploid, competitive growth, YPD, Relative fitness score: 0.89 PMID:15716499
- OCT1: null, homozygous diploid, competitive growth, YPD, Relative fitness score: 0.799 PMID:15716499; null, homozygous diploid, competitive growth, YPD PMID:23103169; null, homozygous diploid, competitive growth, glycerol medium (YPG) PMID:23103169; 3 more
- ODC1: null, competitive growth, minimal medium, Relative fitness score: 0.994 PMID:18622397
- ODC2: null, homozygous diploid, competitive growth, synthetic complete medium (SC) PMID:23103169
- OGG1: null, homozygous diploid, competitive growth, glycerol medium (YPG) PMID:23103169
- OLA1: null, homozygous diploid, competitive growth, YPD, Relative fitness score: 0.946 PMID:15716499; null, homozygous diploid, competitive growth, YPD (16 h) PMID:16738548; null, competitive growth, minimal medium, Relative fitness score: 0.868 PMID:18622397; 5 more
- OM45: null, homozygous diploid, competitive growth, synthetic oak exudate medium (OAK) PMID:23103169
- OMS1 (putative RNA methyltransferase): null, competitive growth, minimal medium, Relative fitness score: 0.985 PMID:18622397; null, homozygous diploid, competitive growth, glycerol medium (YPG) PMID:23103169
- OPI1: null, homozygous diploid, competitive growth, YPD, Relative fitness score: 0.932 PMID:15716499; null, competitive growth, minimal medium, Relative fitness score: 0.946 PMID:18622397; null, homozygous diploid, competitive growth, YPD PMID:23103169; 3 more
- OPI10: null, homozygous diploid, competitive growth, synthetic oak exudate medium (OAK) PMID:23103169
- OPI11: null, competitive growth, minimal medium, Relative fitness score: 0.789 PMID:18622397; null, homozygous diploid, competitive growth, YPD PMID:23103169; null, homozygous diploid, competitive growth, glycerol medium (YPG) PMID:23103169; 3 more
- OPI3: null, systematic mutation set, synthetic medium (minimal +his/leu/ura medium) PMID:12140549; null, competitive growth, minimal medium PMID:18622397; null, homozygous diploid, competitive growth, YPD PMID:23103169; 4 more
- OPI6: null, homozygous diploid, competitive growth, YPD (16 h) PMID:16738548; null, competitive growth, minimal medium, Relative fitness score: 0.993 PMID:18622397; null, homozygous diploid, competitive growth, synthetic complete medium (SC) PMID:23103169; 1 more
- OPI7 (Dubious open reading frame; unlikely to encode a functional protein, based on available experimental and comparative sequence data; partially overlaps verified gene VID21/YDR359C): null, systematic mutation set, synthetic medium (synthetic complete - trp medium) PMID:12140549; null, competitive growth, minimal medium, Relative fitness score: 0.934 PMID:18622397; null, homozygous diploid, competitive growth, YPD PMID:23103169; 4 more
- OPI8: null, competitive growth, minimal medium, Relative fitness score: 0.924 PMID:18622397; null, homozygous diploid, competitive growth, glycerol medium (YPG) PMID:23103169; null, homozygous diploid, competitive growth, rich medium (YPD) w/6% ethanol (ETH) PMID:23103169; 2 more
- OPI9: null, competitive growth, minimal medium, Relative fitness score: 0.517 PMID:18622397; null, homozygous diploid, competitive growth, YPD PMID:23103169; null, homozygous diploid, competitive growth, glycerol medium (YPG) PMID:23103169; 3 more
- OPT1: null, systematic mutation set, alkaline conditions (pH 8) PMID:12140549
- OPT2: null, homozygous diploid, competitive growth, glycerol medium (YPG) PMID:23103169
- OPY1: null, competitive growth, minimal medium, Relative fitness score: 0.954 PMID:18622397
- ORC5: reduction of function, competitive growth, minimal medium, Relative fitness score: 0.997 PMID:18622397
- ORC6: reduction of function, competitive growth, minimal medium, Relative fitness score: 0.997 PMID:18622397
- ORM1: null, competitive growth, minimal medium, Relative fitness score: 0.947 PMID:18622397
- ORM2: null, systematic mutation set, alkaline conditions (pH 8) PMID:12140549; null, competitive growth, minimal medium, Relative fitness score: 0.977 PMID:18622397; null, homozygous diploid, competitive growth, YPD PMID:23103169; 4 more
- ORT1: null, systematic mutation set, synthetic medium (minimal +his/leu/ura medium) PMID:12140549
- OSH2: null, homozygous diploid, competitive growth, synthetic complete medium (SC) PMID:23103169
- OSH3: null, homozygous diploid, competitive growth, conditions that mimic Phase I of a batch fermentation (equiv PMID:24040173
